# Liposarcoma

Organism: Homo sapiens
Source: Harmonizome dataset DISEASES Text-mining Gene-Disease Association Evidence Scores 2025
Set type: disease
Association: gene-disease associations from automated text-mining of biomedical literature
Measurement: association by text-mining

A malignant lipomatous neoplasm that arises in fat cells in deep soft tissue retroperitoneum.. A malignant tumor derived from primitive or embryonal lipoblastic cells. It may be composed of well-differentiated fat cells or may be dedifferentiated: myxoid (LIPOSARCOMA, MYXOID), round-celled, or pleomorphic, usually in association with a rich network of capillaries. Recurrences are common and dedifferentiated liposarcomas metastasize to the lungs or serosal surfaces. (From Dorland, 27th ed; Stedman, 25th ed)|A usually painless malignant tumor that arises from adipose tissue. Microscopically, it may contain a spectrum of neoplastic adipocytes ranging from lipoblasts to pleomorphic malignant adipocytes. Representative morphologic variants include: well differentiated, dedifferentiated, pleomorphic, and myxoid/round cell liposarcoma. The metastatic potential is higher in less differentiated tumors. (Experimental Factor Ontology, EFO_0000569)

Genes (785):
MDM2, FUS, EWSR1, CDK4, CD34, SSX2, TP53, TARDBP, KIT, HMGA2, CD99, CTAG1B, SSX1, TAF15, CD99L2, CDKN2A, MYOG, CALD1, NAB2, C9orf72, TSPAN31, STAT6, PDGFRA, SOD1, FRS2,
ANO1, PAX3, SS18, CD274, CCND1, PLAG1, PIK3CA, YEATS4, ATRX, NF1, AKT1, TERT, MTOR, ALK, MYOD1, CD68, PTEN, MDM4, MYC, SMARCB1, PRAME, CREB3L2, MAGEA4, CDK6, CTNNB1,
BCL2, DDIT3, TLE1, PDGFRB, PPARG, IGF1R, ERBB2, PECAM1, EGFR, PIK3CG, SOX10, FOXO1, PIK3CB, PIK3CD, HEATR3, TFE3, SSX2B, SSX4B, SSX4, HNRNPA1, PAX7, WT1, BRAF, UBQLN2, NR4A3,
CCNB3, ASPSCR1, ATF1, KRAS, ESR1, CD8A, ETV1, DUX4, VCP, FGFR1, CTLA4, MUC4, NCOA2, MATR3, KDR, JUN, HNRNPDL, PARP1, CAMTA1, RET, MME, NTRK3, ATM, PDCD1, CREB3L1,
CDK2, GAPDH, NTRK1, H3-3B, HNRNPC, DAXX, CALB2, ACTB, TGFB1, SMARCA4, IGF2, CCNL2, BRCA1, CASP3, NCAM1, SYP, CDKN1A, ENO2, VAPB, OPTN, ETV4, RBM8A, KRT7, PDGFB, AFP,
PATZ1, H3C12, HDAC9, HNRNPA2B1, H3C13, H3-4, H3-5, CPM, SRC, RB1, E2F1, XPO1, NRAS, MYCN, CDKN2B, GLI1, DROSHA, STAT3, HIF1A, PXDN, ABL1, PXDNL, YAP1, PLIN2, EZH2,
CD4, CTAG2, IL6, CEACAM5, FLT1, CDK1, CDH1, CSF1R, CHEK1, DICER1, ROS1, PAX8, PTPRC, CEBPA, FGF2, TCHP, TNFRSF8, ATXN2, VGLL3, CD163, EP300, CREB1, SPIN1, AXL, MET,
BRCA2, SOX2, FGFR4, ALB, POU5F1, WWTR1, PGR, VGLL2, CDK11A, FLI1, PLK1, HLA-A, SUZ12, EGF, TIA1, ERG, ALS2, TERF1, SFPQ, NKX2-2, HDAC1, HSP90AB1, HSP90AA1, PPIAL4C, MB,
TOP2A, PRKDC, IGF1, USP6, PLIN1, BIRC5, ETV6, COL1A1, AURKA, ZNF444, PPIAL4E, HRAS, NONO, TBP, CD44, SATB2, CHMP2B, TSC2, TNF, CCND2, NANOG, HNRNPK, IFNG, AURKB, FOXM1,
SETX, IDH1, INS, ZNF763, FMR1, RANBP2, KRT20, FXR2, ZNF629, ZNF501, ZNF44, ZNF436, PIK3C3, MITF, FGFR3, JAZF1, BCL2L1, CCNE1, PPIAL4G, CHEK2, FLT4, CDK9, ZNF569, FN1, MAPK3,
MCL1, KAT2B, KAT2A, ANG, MMP2, CCND3, RCBTB1, PROM1, RAD51, KRT5, PPARD, NF2, TNPO1, HAVCR2, CCNA2, MED12, MMP9, MAGEA3, PPIAL4A, PMAIP1, CSF1, CRP, AR, CSNK1A1, FXR1,
FGFR2, PTK7, IL2, FABP4, ANXA5, NFKB1, HTT, FLT3, LPP, SNAI1, MAP3K5, NOTCH1, NFATC2, MSH2, PPARA, TNFRSF10B, PDCD1LG2, PCNA, ZIC1, PHGDH, SLC35E3, WEE1, CDK7, PFN1, CCL2,
CXCL8, BRD4, SNAI2, RPS6KB1, AGO2, BANF1, BAX, TP53BP1, XIAP, FLII, PTX3, ERBB3, IDH2, EIF4EBP1, CREBBP, RRM2, LAG3, MAP2K1, SQSTM1, CD47, MAPT, ARID1A, CXCR4, CDH2, FOXP3,
HEY1, PNPLA2, EML4, DHX9, FGF13, GFAP, MBTPS2, ABCB1, RUNX2, MLH1, NBPF12, RHD, KLF4, FBXW7, MEN1, TIAL1, RAD52, MYH14, CCNA1, TBK1, NUTM1, RAD50, G3BP1, CDKN1B, RCBTB2,
H2AX, ALDH1A1, FOS, ZEB1, PHF1, CASP8, YBX1, ZC3H7B, HOXC13, KDM1A, DDR2, CCNB1, CD19, CSF3, MSH6, SMARCA5, MYF5, SIRT1, PTCH1, THBS1, MRTFB, RARA, PABPC1, RRM1, IDO1,
PRMT1, HDAC4, SNCA, NUCLEOLIN, CDK19, CR1, MYB, DNMT1, JAK2, ENG, LIPE, GSK3B, DGCR8, CD248, FASN, KHSRP, HDAC2, SRSF10, PLIN5, NTRK2, WRN, PLIN3, CR2, SMAD4, CASP9,
POTEF, AKT2, HDAC6, SOX9, CDK11B, IL1B, CTDSP2, YWHAE, CHCHD10, LSM2, HGF, CD276, MEAF6, BCR, USP7, PBRM1, DCTN1, PRDM10, SREBF1, FGF10, CXCL12, HNRNPA3, B2M, GID4, DNAH8,
IL10, RBM14-RBM4, FGF3, SDHB, RBM14, CDKN2C, STK11, DYRK1B, CDC25A, SKP2, FGF8, TINF2, FGF7, SIRPA, MAGEA1, HOXA5, CSF2, ABCG2, ZNF384, SHH, TPM3, CA9, PGM1, SLC1A2, EGR1,
PPARGC1A, PAX2, EPAS1, SLC2A1, VIM, GPT, BMI1, HSPA4, CTDSP1, NEFH, NFYA, TFCP2, EIF4E, OS9, SP3, SETD2, THY1, PRAMEF13, KRT19, MUC1, NPM1, TNFRSF9, CD36, SERPINA3, FGF18,
GPC3, FGF5, TEAD1, PTPRB, SCARB2, ATR, SMAD3, CRKL, PTK2, STAG2, RBM45, IGF2BP1, BCL2L11, LATS1, COMMD3-BMI1, CDK5, UCP1, FGF4, ELAVL1, BBC3, METTL1, CTCF, RBMX, IGFBP3, RICTOR,
DNM3, CHGA, SCARB1, RECQL4, CYCS, KMT2A, FOXO3, GATA3, MAZ, TP63, TCF12, ATF6, NIP7, MYO5A, PLIN4, FGF17, NFIB, TNFSF10, HNRNPU, FGF6, FGF16, IRF2BP2, DYRK2, SDHC, FGF20,
KLF6, FGF9, NGFR, CYP19A1, CEBPD, LMNA, XRCC5, MAGEC1, KRT8, COL6A3, RUNX1, CD28, MXRA5, CEL, CCN2, STAT1, FGF22, YEATS2, HNRNPD, ETS1, TEK, PTBP1, ABHD5, APP, LPL,
TIMP1, CD109, PTGS2, CEBPB, UBQLN1, RHOA, CDK12, GNAS, CDK8, CD24, HNRNPUL1, GOT2, PRC1, FUT4, H4C6, TPD52, INSR, KMT2D, MYOCD, C19orf47, CDKN2D, DLK1, MAP1B, SMARCA2, H2AC20,
H2AC18, TYRO3, IFNA1, PIWIL1, MYF6, BDNF, YY1, FOLH1, NR0B1, BUB1B, LOC102723407, PPM1D, GAS6, CBX3, GRN, AMOT, KLK3, IRS1, ERBB4, FCGR1A, CAV1, XPO5, JAK1, CDKN1C, SRSF1,
NAV3, GRIA2, DYRK3, PDGFA, TWIST1, THBS2, LOX, HNF4A, DHFR, SERPINE1, PRRX1, RAD51B, KLRK1, CD80, DNAJB1, CD63, FGF11, PAX5, ADIPOQ, KITLG, MAGEA9, RELA, MGMT, GLI2, PDPN,
ABCC1, HMGB3, ERCC1, GZMB, NT5E, POT1, CD5, TIGIT, IGFN1, BRD9, TMPRSS2, NKX2-1, TBX3, NCOR1, PMS2, LEP, XRCC6, NFKBIZ, E2F2, IL15, CDC20, CALR, CDX2, PIWIL4, LRP1B,
EPHA5, CFD, SDC1, UAP1, ARHGEF28, RCOR1, CD86, GPNMB, ITM2B, TSN, B3GAT1, E2F3, SPI1, CCL5, PKM, SMN1, PLCG1, GNL1, KIF5B, MAGEA9B, HOOK2, NES, SUV39H1, MAPK1, TPM4,
NOTCH2, CIRBP, NUP98, ITGAM, CD1A, CD1E, CCNE2, BEST3, LEF1, PSMD10, EPHA1, PSPC1, LRRC10, PARK7, DNMT3A, LRRK2, CD1D, RRBP1, TSFM, FOSB, IL4, TIE1, EIF4A1, SRSF3, SALL4,
AXIN1, NCOA1, CD1B, ITGA10, RARB, MBTPS1, THRSP, HMGA1, SDHA, CDKN3, FAT1, PRKN, CLTC, LIN28A, RXRA, GADD45A, LCK, NUTM2A, CYP3A4, MEIS1, SNRPC, SYNCRIP, EIF4G1, PTX4, BUB1,
LHFPL6, ZEB2, FEV, DHX36, HNRNPH1, KRT18, TGFBR3, SS18L1, SMN2, CAVIN1, MAPK7, CAVIN2, SPOP, ACTA1, EIF2AK3, TUG1, ETS2, EPCAM, RANGAP1, STAU1, MAGEA12, CD1C, TNFSF11, TYR, LSM4,
FANCA, FASLG, WRAP53, SMARCC1, TYMS, MGLL, PBX1, MDC1, CCK, GDNF, TIMP3, IRX2, AGO1, NCOR2, RASSF1, EI24, SRRM1, SMAD2, SRSF2, DDX6, BCL6, ARID2, H4C7, CD40, PURA,
FHIT, CDX1, SLCO6A1, DNTT, CCNF, STUB1, UPF1, ESM1, EIF2S1, RBL2
